Gene list: Retinitis
Species: Homo sapiens
Database: Harmonizome dataset DisGeNET Gene-Disease Associations
Link: https://www.disgenet.org/browser/0/1/0/C0035333
Set type: disease
Association: gene-disease associations curated from genetic association studies
Measurement: genetic association by data aggregation from genome-wide association and other genetic association studies

Genes (20):
SOCS1, FAS, PRPF31, PLXNA2, RHO, CXCL12, SLC9A6, RLBP1, CASP8, MIF, CISH, NDP, CRH, IL6, C2CD3, DPYSL5, SOCS3, IFNL3, PRKCG, CFLAR
